Organism: Homo sapiens
Source: Harmonizome dataset GeneSigDB Published Gene Signatures
Set type: PubMedID
Association: gene-PubMedID associations by PubMedID of publication reporting gene signature
Measurement: association by data aggregation

Genes (12):
- MAPK1 (mitogen-activated protein kinase 1)
- SHISA5 (shisa family member 5)
- MCL1 (MCL1 apoptosis regulator, BCL2 family member)
- AATF (apoptosis antagonizing transcription factor)
- YY1 (YY1 transcription factor)
- PMAIP1 (phorbol-12-myristate-13-acetate-induced protein 1)
- PDS5A (PDS5 cohesin associated factor A)
- PEA15 (proliferation and apoptosis adaptor protein 15)
- CARD10 (caspase recruitment domain family member 10)
- STK11 (serine/threonine kinase 11)
- YWHAG (tyrosine 3-monooxygenase/tryptophan 5-monooxygenase activation protein gamma)
- GADD45B (growth arrest and DNA damage inducible beta)

Gene set: 19946333-Table1
Study: PMID:19946333
Link: http://genesigdb.org/genesigdb/signaturedetail.jsp?signatureId=19946333-Table1
